# muscle cell of A1-7 dorsal acute muscle 3

Organism: Drosophila melanogaster
Source: Alliance of Genome Resources curated wild-type expression

Any muscle cell (FBbt:00005074) that is part of some A1-7 dorsal acute muscle 3 (FBbt:00058423).

Genes expressed here (2):
- Ip6k (Inositol hexakisphosphate kinase): (third instar larval stage, in situ reporter)
- kn (knot): (embryonic stage 14, immunohistochemistry) PMID:10068642; (embryonic stage 13, immunohistochemistry) PMID:10068642; 1 more

Further genes annotated to more specific terms (1):
mtSSB

Identifier: FBbt:00000593
Synonyms: A1-7 DA3 cell; A1-7 dio1 cell; muscle cell of A1-7 dorsal internal oblique 1
Parent terms: is a A1-7 dorsal acute muscle cell; is a muscle cell of dorsal acute muscle 3; part of A1-7 dorsal acute muscle 3
Child terms with annotated genes: muscle cell of abdominal 2 dorsal acute muscle 3 (1); muscle cell of abdominal 7 dorsal acute muscle 3 (1)
